Organism: Homo sapiens
Source: Harmonizome dataset GeneRIF Biological Term Annotations
Set type: biological term
Association: gene-biological term associations from literature-supported statements describing functions of genes
Measurement: association by literature curation

Genes (19):
ABCA1, AGAP1, AP3B1, AP3D1, AP3M1, CD63, CD74, CLN3, F2R, FOLH1, JUN, NFATC1, NPC2, PDCD6IP, PI4K2A, RUFY1, SCARB2, SLC30A2, SYNRG

Gene set: ap3
